Disease: isolated growth hormone deficiency type IA
Species: Homo sapiens
Database: GenCC gene-disease validity submissions
Identifier: MONDO:0009876

Genes (2):
- GH1 (growth hormone 1): definitive (autosomal recessive, Ambry Genetics); strong (autosomal recessive, Labcorp Genetics (formerly Invitae)) PMID:6273867 PMID:8364549; supportive (autosomal recessive, Orphanet) PMID:19762173 PMID:22139958; strong (autosomal recessive, PanelApp Australia) PMID:1603635 PMID:2840669
- RNPC3 (RNA binding region (RNP1, RRM) containing 3): supportive (autosomal recessive, Orphanet) PMID:24480542
